OLIG1 (oligodendrocyte transcription factor 1)
Homo sapiens, ChEA3 tissue library, all tissues

Content: genes co-expressed with the factor in samples of this tissue

Co-expressed genes (300):
SOX8, OLIG2, KCNJ10, PCDHGC3, ADCYAP1R1, C1QL1, COL20A1, BCAN, GFAP, SCD5, MTSS2, FAM181B, SMOC1, TNR, CSPG5, PLEKHB1, NDRG2, GPRC5B, PMP2, DAAM2, AQP4, GPR37L1, THRA, LRIG1, TSC22D4,
PLXNB3, CADM4, GABBR1, ZCCHC24, GPR17, KCNIP3, MAPK8IP1, TTYH2, HAPLN2, CLIP2, ZDHHC22, PAQR6, MMD2, ATP1B2, MOG, BAALC, LHFPL3, MAG, GALNT13, LRP4, ATP1A2, CRYAB, B3GAT1, NRXN2, DCLK2,
CHADL, CERS1, MLC1, TNK2, VIPR2, SLC22A17, S100B, ABCA2, MBP, ETNPPL, CNP, FAM168A, ARHGEF4, HIP1R, RASL10A, TMEM235, PDZD4, NCAN, GDF1, PLP1, CARNS1, PSD2, SLC6A1, IL17D, APC2,
GRIK3, SPARCL1, SLAIN1, PRR18, ARNT2, NFIX, GPM6B, SHD, TPPP, SLC25A18, DDR1, DBNDD2, ASPNAT, ABAT, NACC2, TMEM100, LGI3, CTNND2, ZNF488, ETV1, PTGDS, HCN2, SYT11, OLFM2, LMTK1,
GNAO1, MEGF11, ELFN2, SLC1A2, FGF1, KCNJ9, RAPGEF4, ENHO, CDK18, QKI, DSCAML1, APLP1, DTNA, EPN2, ACAP3, PHYHIPL, HES6, NEU4, PSD, ADGRB2, FAIM2, NLGN2, TAFA5, SEPTIN4, CACNG7,
CADM2, KCNQ2, TMEM151A, ADORA1, HIPK2, VXN, CLIP3, CDH20, MTURN, SIRT2, CASKIN1, DLGAP1, FA2H, SEPTIN8, NLGN3, ITM2C, FXYD6, SLC25A23, RGMA, GDI1, ITPK1, KIF1A, SEZ6L, ERMN, TRIM9,
BRSK1, KIF5A, TUBB4A, ADGRB1, CERCAM, METRN, JPH3, WBP2, FBXL16, ZBTB47, ATOH8, RUNDC3A, APBA2, MAPT, RND2, SCAMP5, PCSK1N, DNAJB2, PCDHGB2, ADAM22, MAPK8IP2, FAM131B, MAP1A, CEND1, PNMA8B,
AHCYL1, ADCY8, LRRC4B, FMNL2, DGCR2, RAB31, RASSF4, DLG4, FAM163B, GNG7, MVB12B, COLGALT2, SEPTIN5, ASIC1, SDC3, RTKN, CPLX1, RALGDS, NKAIN4, MT3, MAP6D1, LYNX1, LMTK3, PCDHGB7, BCR,
PLEKHH1, RAP2A, EFHD1, MYRF, ATP6V0E2, FAM222A, RHOB, TMEM59L, PCDH15, GPR37, CORO2B, MAPK4, AGAP2, SYN1, MOBP, PRKAR1B, CA11, QDPR, LHPP, ZNF853, PACSIN1, FEZ1, SNCB, SMIM45, SRCIN1,
PAQR8, SPTBN4, NCAM1, IDS, NPTXR, GLUD1, CADM3, TSPAN7, PHLPP1, SFXN5, TMEM132E, APBB1, ASIC4, SLC17A7, GRIK4, STMN3, NRCAM, NCS1, NCDN, ABR, BRINP2, PIANP, GRID1, TTYH1, WSCD1,
SHISA7, KCNH3, TMEM179, CPLX2, CAMK2A, RAB6B, PACS2, PPP2R2C, STX1B, RASSF2, OMG, GRIN1, DENND5A, HPCAL4, VAMP2, TMOD2, NDRG4, WASF3, TMEM151B, PIK3R1, SLC1A3, ARHGEF25, SHC3, VSTM2B, PALM,
SYN2, DLL3, NTSR2, APOE, FBXO2, CHST1, NXPH3, SHC2, HTRA1, EBF4, SNPH, TOM1L2, GAS7, RPH3A, DSCAM, ZNF358, TMEM144, CMTM5, NRGN, B4GALNT4, MAP3K10, ITPKB, FYN, INSYN1, RNF112
